Ovarian germ cell tumor
Homo sapiens, Enrichr library Rare Diseases GeneRIF ARCHS4 Predictions

Set type: genes associated with a disease
Resource: https://www.ncbi.nlm.nih.gov/gene/about-generif

Genes (200):
ABCD1, ACIN1, ADAR, ADRM1, AHCY, ALYREF, AMDHD2, AP1M2, APH1A, ARHGAP11A, AXIN1, BLTP2, BUB1, BUB1B, CAD, CANT1, CARM1, CCAR2, CCDC71, CCNA2, CCNB1, CCNF, CCT3, CDC20, CDC25A,
CDC6, CDCA2, CDCA5, CERS2, CHAF1A, CHERP, CKAP5, CMTR1, CNOT1, CNOT3, CORO1B, CSE1L, DAG1, DCAF15, DDB1, DDX54, DHX34, DHX37, DIDO1, E2F1, ECT2, EIF3B, EIF4G1, EPHB4, ERF,
ESPL1, ESRP1, ESRP2, ETF1, F11R, FANCI, FBXL19, FLII, FOXM1, FRAT2, G3BP1, GAK, GANAB, GATAD2A, GCN1, GNB2, GTF3C1, HASPIN, HCFC1, HDGF, HEATR1, HIRA, HNRNPAB, HNRNPF, HNRNPL,
HNRNPU, HNRNPUL1, HSPD1, HUWE1, ILF3, INCENP, INTS1, IPO4, ISY1-RAB43, JPT2, KHSRP, KIF20A, KIF22, KIF23, KIF2C, KIF4A, KIFC1, KLF16, KPNB1, LARGE2, LARP1, LMNB1, LMNB2, LRRC59, LSR,
MASTL, MCM2, MCM3, MCM4, MCM5, MED25, MEPCE, MLEC, MOGS, MOV10, MYBBP1A, MYBL2, NAA50, NACC1, NCAPD2, NCAPG, NCAPG2, NCAPH, NDC1, NDOR1, NECTIN2, NEMP1, NONO, NOP9, NSD1,
NUP153, NUP188, NUP205, OGFR, PACSIN2, PBX2, PCNX3, PES1, PGD, PHRF1, PLCB3, PLK1, POLD1, PPM1G, PPRC1, PRCC, PRKDC, PRPF19, PRPF8, PRRC2A, PSMD3, PTBP1, RAB35, RAD23B, RCC2,
REXO1, RFWD3, RNPEP, SACK1D, SBNO2, SCAF1, SENP3, SEPHS1, SEPTIN9, SERBP1, SF3B4, SLC1A5, SLC39A1, SLC39A7, SLC4A2, SMARCD1, SMARCD2, SMG5, SMPD4, SP1, SPAG5, SPINDOC, STIP1, STK24, STRN4,
SUPT6H, TACC3, TEAD4, TENT5B, TICRR, TJP2, TKT, TMEM63B, TMPO, TPX2, TRAF7, TRIM25, TRIM28, TRIM71, U2AF2, UPF1, VASP, VCP, VPS37C, WDR1, WDR5, XAB2, XPO1, XRCC5, ZDHHC5
